# H1R

Organism: Caenorhabditis elegans
Source: WormBase anatomy annotations

Seam hypodermal cell, postembryonic blast cell

Genes expressed here (14):
- cdh-3 (Cadherin-3): WBPaper00002636
- lin-14 (Protein lin-14): WBPaper00001137; WBPaper00001468
- lin-22 (Helix-loop-helix protein lin-22): WBPaper00053295
- cye-1 (G1/S-specific cyclin-E): WBPaper00005708
- unc-130 (Forkhead box protein unc-130): WBPaper00040986; WBPaper00004379
- nhr-168 (Nuclear Hormone Receptor family): WBPaper00005281
- ceh-16 (Homeobox protein engrailed-like ceh-16): WBPaper00024903
- peb-1 (FLYWCH-type zinc finger-containing protein peb-1): WBPaper00024643
- lon-3 (Cuticle collagen lon-3): WBPaper00005272
- egl-18 (Putative transcription factor egl-18): WBPaper00042342
- hbl-1 (C2H2-type domain-containing protein;Hunchback-like protein): WBPaper00003392
- W06H8.6 (BHLH domain-containing protein): uncertain, WBPaper00029109
- rnt-1 (Runt-related transcription factor rnt-1): WBPaper00026868
- mab-5 (Homeobox protein mab-5): uncertain, WBPaper00001639

Genes expressed here: WBPaper00040986 (4):
- ceh-43 (Homeobox domain-containing protein;Homeobox protein ceh-43)
- fkh-4 (Forkhead box protein fkh-4)
- nhr-49 (NR LBD domain-containing protein;Nuclear hormone receptor family member nhr-49)
- rbm-26 (C3H1-type domain-containing protein;RRM domain-containing protein)

Identifier: WBbt:0004765
Parent terms: is a seam cell; is a embryonic cell; is a H cell
